Organism: Homo sapiens
Source: Enrichr library lncHUB lncRNA Co-Expression
Set type: genes whose expression correlates most with the named gene across public RNA-seq samples
Resource: https://amp.pharm.mssm.edu/lnchub/

Genes (100):
ABCA1 AFAP1 AFF4 AHNAK AKAP11 AKAP13 ALG11 ALMS1 ANTXR1 ARHGAP21 ASH1L ASXL2 ATF7 ATXN1 BBS10 BDP1 BIRC6 BLTP1 BLTP3B BMPR2 BOD1L1 CDH11 CEP350 CHD9 CLMP
CREBBP DDI2 DDR2 DENND4C DOCK4 DPP8 DYRK2 EBF1 ECM2 EEA1 EP300 ERCC6L2 EVI5 FAT4 FBN1 FER FNIP1 FOXN3 FOXO3B HCFC2 HELZ HERC1 HIVEP1 ITSN1 JMJD1C
KMT2C KRR1 LAMA2 LATS1 LRP1 MFAP3 MYCBP2 NBPF10 NBPF19 NCOA1 NF1 NOTCH2 PCDH18 PCNX1 PEAK1 PLXDC2 POMK RECK RGPD8 RIC1 RNF111 ROCK2 SBF2 SEC23A SEC24A
SEPTIN11 SETD7 TAF1L TAOK1 TEAD1 TMED7-TICAM2 TRIO TRIP12 USF3 USP9X VCAN VPS13B WDFY3 ZBED6 ZFHX4 ZFP91-CNTF ZNF236 ZNF407 ZNF460 ZNF557 ZNF699 ZNF805 ZNF81 ZSCAN20 ZZEF1

Gene set: LRP1-AS
